Set: TG(22:4(7Z,10Z,13Z,16Z)/16:1(9Z)/22:4(7Z,10Z,13Z,16Z))
Species: Homo sapiens
Database: Harmonizome dataset HMDB Metabolites of Enzymes
Link: http://www.hmdb.ca/metabolites/HMDB54712
Set type: metabolite
Association: protein-metabolite associations by manual literature curation
Measurement: association by literature curation

Genes (34):
APOA1, APOA4, APOA5, APOB, APOC3, APOE, CD36, CEL, CES1, CETP, CPT1A, CPT1B, CPT2, DGAT1, DGAT2, LIPA, LIPC, LIPE, LIPF, LIPG, LPL, MGLL, MOGAT1, MOGAT2, MOGAT3,
MTTP, P4HB, PLB1, PNLIP, PNLIPRP1, PNLIPRP2, PNPLA3, PNPLA4, SLC27A1
